# renal cortex

Organism: Homo sapiens
Source: TISSUES (Jensen lab), knowledge channel; confidence from 1 to 5
Aspect: BrendaTissueOBO

Cortex of kidney.

Genes annotated directly: confidence 4, UniProtKB-RC (7):
ENPEP, SLC3A1, SLC9A3, PAX2, SLC22A2, SLC17A1, TRPV4

Identifier: BTO:0001166
Parent terms: part of kidney
